# AC007390.5

Organism: Homo sapiens
Source: miEAA, NPInter mature

microRNAs (47):
hsa-miR-4306, hsa-miR-373-3p, hsa-miR-503-3p, hsa-miR-195-3p, hsa-miR-16-1-3p, hsa-miR-362-5p, hsa-miR-365b-3p, hsa-miR-93-3p, hsa-miR-103a-2-5p, hsa-miR-500b-5p, hsa-miR-155-3p, hsa-miR-497-3p, hsa-miR-520c-3p, hsa-miR-154-3p, hsa-miR-365a-3p, hsa-miR-30d-3p, hsa-miR-185-3p, hsa-miR-20b-3p, hsa-miR-302a-3p, hsa-miR-424-5p, hsa-miR-485-3p, hsa-miR-4644, hsa-miR-493-5p, hsa-miR-27b-3p, hsa-miR-15b-5p,
hsa-miR-129-5p, hsa-miR-30e-3p, hsa-miR-30b-3p, hsa-miR-520a-5p, hsa-miR-372-3p, hsa-miR-520f-3p, hsa-miR-382-5p, hsa-miR-526b-3p, hsa-miR-520b-3p, hsa-miR-409-5p, hsa-miR-520e-3p, hsa-miR-302e, hsa-miR-6884-5p, hsa-miR-5688, hsa-miR-221-3p, hsa-miR-302b-3p, hsa-miR-106a-3p, hsa-miR-519d-3p, hsa-miR-106b-3p, hsa-miR-520d-5p, hsa-miR-302d-3p, hsa-miR-495-3p
